Gene set: Parvovirus B19 (disease)
Species: Homo sapiens
Database: Enrichr library DisGeNET
Set type: genes associated with a disease
Resource: https://www.disgenet.org

Genes (35):
ALB, B3GALNT1, BRD2, CALR, CASP3, CD40LG, CHRM3, COX8A, EPO, EPOR, EVA1C, F2, F8, GPT, HLA-A, HLA-DRB1, HUNK, IFNG, IVNS1ABP, LSM2, MMP9, PLA2G1B, PTPN11, RBM38, RBM45,
SERPINC1, SERPINE1, SH2D1A, SMN1, SMN2, TRBV14, TRIM21, TSPO, WG, XRCC5
